Organism: Sus scrofa
Source: Gene Ontology annotations
Aspect: biological process
Evidence codes: IEA electronic annotation

Genes annotated directly (2):
- TWIST1 (twist family bHLH transcription factor 1): involved in, IEA
- STRA6 (signaling receptor and transporter of retinol STRA6): involved in, IEA

Further genes annotated to more specific terms (3):
PHACTR4, PROX1, SOX11

GO term: embryonic camera-type eye formation
The developmental process pertaining to the initial formation of a camera-type eye from unspecified neurectoderm. This process begins with the differentiation of cells that form the optic field and ends when the optic cup has attained its shape.
Identifier: GO:0060900
Parent terms: is a anatomical structure formation involved in morphogenesis; part of embryonic camera-type eye morphogenesis
Child terms with annotated genes: optic cup morphogenesis involved in camera-type eye development (2); lens placode formation involved in camera-type eye formation (1)
